Organism: Mus musculus
Source: miEAA, GO Annotations indirect mature

microRNAs (1):
mmu-miR-17-5p

microRNA set: valine metabolic process (GO:0006573)
